Transcription factor: ATF5 (activating transcription factor 5)
Species: Homo sapiens
Database: ChEA3 tissue library, all tissues
Content: genes co-expressed with the factor in samples of this tissue

Co-expressed genes (300):
MSC, NFKBIE, NFKB2, TNIP1, CD40, TRAF1, TNFSF9, ICAM1, CD80, EHD1, SLAMF7, IRF5, RELB, CTSZ, CH507-9B2.1, LILRB4, SRC, TSPAN33, TICAM1, CD274, SLC15A3, SLAMF1, SOCS1, SPHK1, EBI3,
DUSP5, GRINA, MMP19, DHX58, ADORA2A, RAB7B, SLC2A6, IL27, NINJ1, RFTN1, IL4I1, MAN2B1, GPR84, SIGLEC1, RNF19B, BCL3, SLC43A3, GRN, DOT1L, GPR132, CCR5, OGFR, ZC3H12A, MX1, IL1RN,
TNF, TRIP10, LILRB1, PIM3, MMP9, C1QA, DUSP2, CD68, RAB35, MAPKAPK2, ADPRH, AMPD3, ORM1, NFKB1, CHMP4B, NEURL3, CREG1, UNC93B1, FTL, MYO9B, NIPAL4, PLAUR, RAPGEF1, LGMN, FCER2,
TRIM25, IFI30, NEK6, CTSB, TRAF3, C1QC, PTPN1, ACOD1, RNASE1, TYMP, EPOP, MAFG, KCNN4, IL10, PML, SDS, ANKRD33B, INSIG1, TNFRSF14, METRNL, FOLR2, TNFRSF13B, IFIH1, MKNK2, SHFL,
FCGRT, OAS2, GRAMD1A, TFEB, RP5-966M1.6, STAB1, SQOR, ORM2, PI4K2B, LGALS9, CCRL2, ARHGEF2, IRF7, PPIF, ANGPTL6, PAX5, HELZ2, NR1H3, PFKFB3, ABCD1, IL15RA, LILRB5, CD70, CTSH, DRAM1,
ACP2, MGAT1, IER3, ZBTB32, OASL, MCOLN2, PLEKHM2, ITIH4, ZMIZ2, TNFRSF8, LAP3, CEBPB, CD163, STAT5A, F12, SEMA7A, DPP7, LACTB, ISG15, GADD45B, TPRA1, IL21R, FMNL3, MYO1G, PARP10,
C8B, ABTB2, SYVN1, LAMP1, AHRR, BAX, APOC1, FCAMR, SEPHS2, IRF4, LILRB2, SPSB1, RUNX3, CCL3L3, PIK3R6, APOC4-APOC2, IFI35, EMILIN2, TNFAIP2, ACP5, AFM, NUCB1, LONP1, TOM1, FURIN,
AGXT, PLEKHO1, CD14, CMTR1, CFHR2, GLTPD2, CMKLR1, KMO, CMPK2, TNFRSF1B, PILRA, APCS, TMEM51, GM2A, FTH1, UBALD2, AKT1S1, BATF, CTSD, FLVCR2, OAS1, PLEKHO2, ITIH1, FUCA1, IRAK2,
OSGIN1, PIK3AP1, WARS1, APOC2, NECTIN2, CYP27B1, CTSL, STK40, EHD4, SOCS3, ATXN2L, C8A, CCR7, SAA4, FNBP1, XXBAC-BPG116M5.17, SLC43A2, CTD-2192J16.22, FFAR3, VAC14, IFIT3, SLC66A2, TAP1, ZMYND15, HLA-DRB1,
NPC2, PPAN, SBNO2, SLC22A7, MOB3C, USP12, CYP2D6, LAPTM5, HP, CCL22, SZRD1, CDKN1A, SGPP2, AP5Z1, SOD2, TMEM63B, CARM1, CSK, IRF8, CLCF1, BCL2, F7, AGPAT3, PARP12, IER5,
FBRS, C3P1, PIK3R5, USF2, DTX2, CAPG, TNIP3, IZUMO4, CXCL3, ZNFX1, CCL3, PGLYRP2, PPAN-P2RY11, SYNGR2, ARID5A, OAS3, NAGLU, HMOX1, CYP1B1, CYBA, CXCL11, P2RY6, PPP6R1, OSCAR, C9,
PI4K2A, NRROS, RAB20, MFSD2A, INHBE, SLC25A47, FCGR2B, C2, UBE2Z, ELL, HPX, AMDHD2, MAT1A, REPIN1, RASL11A, INHBC, SDF4, MEF2B, AGXT2, APH1A, STAT1, PKD2L1, FPR3, ELF4, CD86
